# protein/peptide modification: absent (4-nitroquinoline N-oxide)

Organism: Saccharomyces cerevisiae S288C
Source: Saccharomyces Genome Database phenotype annotations

Genes whose perturbation gives this phenotype (1):
- SHP1 (protein phosphatase regulator SHP1): null, classical genetics, null mutant is fully deficient in the processing of monoubiquitinated Def1p to active pr-Def1p in th PMID:36288698

Parent terms: is a protein/peptide modification: absent
